# Heme degradation

Organism: Rattus norvegicus
Source: Reactome, Enrichment Map gene sets
Note: members projected from human orthologs

Genes (20):
Abcc2, Gsta1, Hmox2, Gsta2, Gsta3, Gsta6, Slco1b2, Ugt1a3, Gsta5, Alb, Abcg2, Ugt1a1, Abcc1, Hmox1, Ugt1a5, ENSRNOG00000064875, Ugt1a2, Blvra, Slco2b1, Fabp1

Identifier: 10184455
